Organism: Homo sapiens
Source: Harmonizome dataset CTD Gene-Disease Associations
Set type: disease
Association: gene-disease associations by manual literature curation
Measurement: association by literature curation

Genes (19):
ALDOB, IL9, IL2, IL5, IL4, IL6, CCL5, CCL2, TGFB1, CXCL1, C1S, LEP, IFNG, IL22, IL13, IL10, IL18, TNF, BCL2

Gene set: Hepatitis, Autoimmune
Link: http://ctdbase.org/detail.go?type=disease&acc=MESH:D019693
